# tubotympanic recess

Organism: Mus musculus
Source: Alliance of Genome Resources curated wild-type expression
Aspect: anatomical structure

Genes expressed here (9):
- Ccn2 (cellular communication network factor 2): (TS23, RNA in situ) PMID:21267068
- Cyp3a11 (cytochrome P450, family 3, subfamily a, polypeptide 11): (TS23, RNA in situ) PMID:21267068
- Dpyd (dihydropyrimidine dehydrogenase): (TS23, RNA in situ) PMID:21267068
- Dusp6 (dual specificity phosphatase 6): (TS26, RNA in situ) PMID:18058922
- Fjx1 (four jointed box 1): (TS22, RNA in situ) PMID:16059920
- Gpr50 (G-protein-coupled receptor 50): (TS23, RNA in situ) PMID:21267068
- Krt8 (keratin 8): (TS23, RNA in situ) PMID:21267068
- Npnt (nephronectin): (TS24, RNA in situ) PMID:11546798
- Prr15 (proline rich 15): (TS25, RNA in situ) PMID:12768423

Identifier: EMAPA:17002
Parent terms: part of middle ear
